Organism: Homo sapiens
Source: miEAA, NPInter mature

microRNAs (6):
hsa-miR-10b-3p, hsa-miR-1910-5p, hsa-miR-26b-3p, hsa-miR-3130-3p, hsa-miR-3138, hsa-miR-578

microRNA set: ARHGAP20
